BIOCARTA_FLUMAZENIL_PATHWAY
Homo sapiens, MSigDB C2, Enrichment Map gene sets

Genes (8):
- GABRA2 (gamma-aminobutyric acid type A receptor subunit alpha2)
- GABRA3 (gamma-aminobutyric acid type A receptor subunit alpha3)
- GABRA4 (gamma-aminobutyric acid type A receptor subunit alpha4)
- GABRA5 (gamma-aminobutyric acid type A receptor subunit alpha5)
- GABRA6 (gamma-aminobutyric acid type A receptor subunit alpha6)
- GPX1 (glutathione peroxidase 1)
- PRKCE (protein kinase C epsilon)
- SOD1 (superoxide dismutase 1)
